Relations of Homo sapiens CYP3A5 in curated interaction databases, through Pathway Commons

CYP3A5 interacts with ATOH8 (IntAct/BioGRID) [PMID 21988832]; CALU (IntAct/BioGRID) [PMID 30021884]; CUL4A (BioGRID) [PMID 32235678]; CYB5A (IntAct) [PMID 23001861]; CYP3A4 (BioGRID) [PMID 33961781]; CYP3A7 (IntAct/BioGRID) [PMID 28514442, 33961781]; ETV5 (IntAct/BioGRID) [PMID 21988832]; HNF4A (BIND) [PMID 14988562]; HTT (IntAct) [PMID 32814053]; IGHG1 (IntAct) [PMID 28514442]; IGHG2 (IntAct) [PMID 28514442]; PPP2R5A (BioGRID) [PMID 28514442, 33961781]; PPP2R5B (BioGRID) [PMID 28514442]; RDH13 (IntAct/BioGRID) [PMID 21988832]; SERPINB4 (IntAct/BioGRID) [PMID 28514442, 33961781].